# D-glucose transmembrane transporter activity

Organism: Schizosaccharomyces pombe
Source: Gene Ontology annotations
Aspect: molecular function
Evidence codes: IMP mutant phenotype

Enables the transfer of the D-enantiomer of the hexose monosaccharide glucose from one side of a membrane to the other.

Shown not to apply (2):
- ght3 (plasma membrane gluconate:proton symporter Ght3): enables, IMP PMID:10735857
- ght4 (hexose transporter Ght4): enables, IMP PMID:10735857

Further genes annotated to more specific terms (2):
ght1, ght5

Identifier: GO:0055056
Parent terms: is a hexose transmembrane transporter activity
Child terms with annotated genes: D-glucose:proton symporter activity (1); high-affinity D-glucose transmembrane transporter activity (1)
